# negative regulation of hydrolase activity

Organism: Sus scrofa
Source: Gene Ontology annotations
Aspect: biological process
Evidence codes: ISS sequence or structural similarity

Any process that stops or reduces the rate of hydrolase activity, the catalysis of the hydrolysis of various bonds.

Genes annotated directly (1):
- ATP5IF1 (ATP synthase inhibitory factor subunit 1): involved in, ISS

Further genes annotated to more specific terms (2):
SH3BP4, TIMP1

Identifier: GO:0051346
Synonyms: down regulation of hydrolase activity; down-regulation of hydrolase activity; downregulation of hydrolase activity; hydrolase inhibitor
Parent terms: is a negative regulation of catalytic activity; is a regulation of hydrolase activity
Child terms with annotated genes: negative regulation of peptidase activity (1); negative regulation of GTPase activity (1)
